Autosomal dominant slowed nerve conduction velocity ORPHA:140481
Homo sapiens, Enrichr library Orphanet Augmented 2021

Set type: genes associated with a disease
Resource: http://www.orphadata.org/

Genes (101):
AFAP1 AKAP12 AMOTL1 AMOTL2 ANTXR1 APBB2 ARHGAP29 ARHGEF10 ASAP3 CACNA2D1 CALD1 CAP2 CAVIN1 CCN1 CDR2L CHST3 COL12A1 COL4A1 COL4A2 DCBLD2 DOCK1 DST DZIP1 EFEMP1 EHD2
EML1 ENAH FAT1 FAT4 FERMT2 FGF2 FIGN FKBP10 FLNC FSTL1 GFPT2 GJA1 GLI2 GLI3 GNG12 GPR161 GPR176 GPX8 GULP1 IL17RD ITSN1 JCAD KANK2 KCNIP3 KIRREL1
LAMB1 LARP6 LIFR LOXL2 LRP4 MAGI1 MAP1B MAP4 MEIS3 MID1 MMP16 MPDZ MTCL1 MYH10 MYO10 NAV1 NCKAP1 NUAK1 OBSL1 PARVA PCDH7 PHLDB1 PPFIBP1 PRRG1 PTK2
PTPN14 PTPN21 PTPRG PXDN PYGO1 RAI14 RASSF8 RBFOX2 SCARA3 SH3D19 SLIT2 SRPX SYDE1 TANC1 TEAD1 TENM3 TJP1 TMEM47 TPM1 TUSC3 TYRO3 UACA WWTR1 YAP1 ZNF462
ZNF532
